# ESR1 (estrogen receptor 1) (part 5 of 12)

Organism: Homo sapiens
Source: UniBind robust binding sites
Method: ChIP-seq peaks with a well-placed motif match, within 1000 bases of a transcription start site; from most of the collection's experiments

Genes with a site, most supported first, continued:
ENSG00000283321, ENSG00000281039, PURB, EGFR, MIR3147HG, MIR3147, ENSG00000280225, ZNF736, LINC00174, LINC03011, EIF4H, CACNA2D1, SRI-AS1, MTERF1, LOC112267986, RNU6-532P, PTCD1, CPSF4, COPS6, UFSP1, ZNHIT1, CCDC71L, DUS4L, COG5, DUS4L-BCAP29,
PNPLA8, DOCK4, CAPZA2, ENSG00000223595, AC018635.2, PRRT4, TSPAN33, NRF1, AC078846.1, ZC3HC1, MKLN1-AS, CREB3L2, MKRN1, DENND11, OR2F2, CUL1, AC005229.4, AC073314.1, PAXIP1, PAXIP1-DT, RP1L1, BLK, NEIL2, LONRF1, AC105206.1,
INTS9, KIF13B, ZNF703, DDHD2, AC084024.4, NSD3, AC087623.2, LYPLA1, CHCHD7, RAB2A, ENSG00000251396, ASPH, MIR4470, TMEM70, SNX16, LOC105375623, RUNX1T1, CIBAR1-DT, PDP1, CCNE2, TSPYL5, RPL30, ENSG00000288752, CTHRC1, AC027451.1,
SNTB1, FAM91A1, SQLE, SQLE-DT, EFR3A, LOC124900268, LYNX1, RHPN1-AS1, ZNF623, ENSG00000181135, GRINA, ZNF7, ZNF250, ENSG00000224836, KDM4C, TMEM215, UBAP1, IL11RA, CREB3, MIR6853, ADGRF5P1, KLF9, OSTF1, SLC28A3, NFIL3,
NIPSNAP3B, CTNNAL1, ECPAS, SNX30, CDK5RAP2, FBXW2, B3GALT9, DENND1A, CDK9, MIR3960, MIR2861, AK1, DNM1, SPTAN1, LOC101929270, SH3GLB2, AL353803.4, ASB6, FUBP3, RNU6ATAC, SNAPC4, TMEM141, ENSG00000272896, ENSG00000272679, EDF1,
MT-ND1, MT-TL1, CD99, GEMIN8, SCML1, ARAF, ENSG00000289890, SUV39H1, OTUD5, ENSG00000288908, SMC1A, AL034397.2, PLP1, CUL4B, XIAP, FGF13-AS1, ATP11C, ABCD1, SSU72-AS1, TMEM52, AL139246.1, PLEKHG5, NOL9, MIR34AHG, LNCTAM34A,
KIF1B, MIIP, RPL10P17, LOC124900427, LRRC38, LOC107984918, DDI2, UBR4, EMC1-AS1, HP1BP3, ASAP3, RPL11, ZNF593, FGR, OPRD1, EPB41, AL161638.2, RNU6-40P, MIR6732, CDCA8, BMP8B, LOC101929536, CTPS1, ELOVL1, RPS8,
AL592166.1, SNORD55, DYNLT4, ENSG00000290041, EIF2B3, TOE1, PIK3R3, FOXD2, IFT25, LRRC42, USP1, PGM1, ANKRD13C, ANKRD13C-DT, PTGER3, ZRANB2-DT, FUBP1, LPAR3, PKN2-AS1, AC099063.1, EVI5, SLC35A3, AC118553.1, ENSG00000283761, DPH5,
DPH5-DT, RAP1A, PTGFRN, TTF2, RNVU1-23, NUDT17, RNVU1-8, S100A9, EFNA1, ARHGEF2-AS2, LOC105371729, SSR2, SLC25A44, IGSF8, AL592295.5, NUF2, LOC127814295, PIGC, FAM20B, TOR3A, XPR1, DHX9, ENSG00000287808, SWT1, TRMT1L,
LOC124904478, AC104461.1, LAD1, AC119427.1, RABIF, ADIPOR1, RAB29, AC119673.1, ENSG00000231648, SERTAD4, ENSG00000203706, FLVCR1, FLVCR1-DT, ENSG00000228536, RNF187, RNA5SP18, RAB4A, RAB4A-AS1, GALNT2, GNPAT, FSAF1, B3GALNT2, LGALS8-AS1, ENSG00000234872, ENSG00000289055,
ADSS2, HNRNPU, RNA5SP82, ZNF496, ENSG00000289728, LARP4B, GTPBP4, AL359878.1, ENSG00000238266, LINC00706, ENSG00000285845, USP6NL-AS1, MEIG1, ACBD7, NMT2, HACD1, MIR1915, GPR158, SVIL-AS1, LOC105376473, AL392046.1, ZNF25, ZNF25-DT, ZNF22-AS1, ZNF22,
FAM13C, ZNF365, ENSG00000285837, LOC283045, NRBF2, PBLD, DNA2, DDX21, SUPV3L1, PPA1, PPP3CB-AS1, POFUT4, ENSG00000279689, ZNF503-AS2, NRG3, CCSER2, HTR7, EXOC6, UBTD1, ZFYVE27, COX15, CUTC, ENSG00000285932, ARL3, CFAP43,
NANOS1, NSMCE4A, EEF1AKMT2, ENSG00000258539, EDRF1, AL158835.2, PTPRE, GLRX3, PHLDA2, SBF2, ENSG00000254791, AC087379.2, NAV2, DNAJC24, DCDC1, ABTB2, API5, HSD17B12, AC116021.1, ARFGAP2, CNOT12, RTN4RL2, ZDHHC5, MRPL16, VWCE,
SNORA57, CSKMT, ENSG00000255432, C11orf98, RTN3, ZNHIT2, AP003068.3, MUS81, RAB1B, MIR6754, ANAPC15, KCNE3, LIPT2, LIPT2-AS1, KDM4D, ENSG00000245552, AP000942.2, BIRC2, ENSG00000288833, WTAPP1, ENSG00000276521, POGLUT3, FDX1, COLCA1, AP002755.1,
AP000997.2, H2AX, ARHGEF12, CHEK1, TIRAP-AS1, KCNJ5, NINJ2-AS1, AC005865.2, CLSTN3, ENSG00000290484, FAM234B, DNAI7, ETFRF1, TM7SF3, MED21, YARS2, AC087588.3, NELL2, SLC38A2-AS1, AC008083.3, PFKM, KANSL2, NCKAP5L, BCDIN3D-AS1, ATG101,
CSAD, ZNF740, ENSG00000251151, RPL41, STAT2, BAZ2A, MARS1, ATP23, LINC02389, SAXO6, BEST3, OSBPL8, ENSG00000257526, TMPO, TMPO-AS1, ENSG00000257489, GOLGA2P5, ACTR6, ARL1, NFYB, AC089983.2, APPL2, CRY1, ASCL4, ENSG00000256351,
GLTP, AC007834.1, ATP2A2, SDS, ENSG00000290033, PLA2G1B, ENSG00000256028, ENSG00000256810, ENSG00000280217, ULK1, ENSG00000280150, GOLGA3, LOC124900339, SKA3, MRPL57, MIR2276, ENSG00000276958, MTMR6, B3GLCT, CCNA1, SUPT20H, VWA8, VWA8-AS1, AL162713.1, RCBTB1,
SPRYD7, VPS36, TARDBPP2, ABCC4, AL137139.2, SLC9D1, CHAMP1, CHD8, PRMT5, ENSG00000258457, DHRS4-AS1, MDP1, ENSG00000260669, DHRS1, NOP9, ENSG00000287142, SCFD1, SEPTIN7P1, RPL36AL, MGAT2, RN7SL3, SAV1, ENSG00000289866, PTGER2, ENSG00000289424,
CGRRF1, SIX4, ENSG00000258777, ENSG00000186369, AL157996.2, PCNX1, SIPA1L1, RIOX1, ENSG00000289918, JDP2, ENSG00000259319, ENSG00000258876, ENSG00000258569, AC007686.2, GALC, EML5, ATXN3, LYSET, MOAP1, ENSG00000259066, UNC79, VRK1, ENSG00000258666, WDR25, DIO3OS,
ANKRD9, ENSG00000289917, KATNBL1, AQR, GPR176, GPR176-DT, EXD1, RPAP1, TTBK2, MAP1A, LEO1, GNB5, ENSG00000259577, AC025271.4, ENSG00000259238, ZNF609, RNU5A-1, SMAD3-AS1, CLN6, PAQR5-DT, PAQR5, ENSG00000273025, CD276, SCAMP5, SCAPER,
RPL21P116, ENSG00000254779, LOC105370947, WDR73, POLGARF, TICRR, ENSG00000289066, AC015712.7, NPRL3, FAM234A, AL023881.1, ENSG00000277142, CAPN15, NHLRC4, WDR90, WDR24, AC005606.2, AMDHD2, MIR3178, ENSG00000288935, CARHSP1, ATF7IP2, SNX29, MRTFB, MIR193BHG,
ENSG00000260352, AC130456.4, DNAH3, CRYM, CDR2-DT, ENSG00000273724, ZNF785, AC093249.2, TMEM265, AC135048.2, ZNF646, AC009088.1, PHKB, ITFG1, AC027348.1, AKTIP, AC009090.3, DRC7, MMP15, PDP2, MATCAP1, PLEKHG4, PSMB10, EXOSC6, CMIP,
ENSG00000261471, ZDHHC7, RNF166, MIR4722, FANCA, AC133919.2, RPH3AL, ENSG00000279040, NCBP3, RNF167, SLC25A11, AC004771.4, RNASEK, ASGR1, AC135178.4, KRABD2, SCO1, ADPRM, COX10, COX10-DT, LOC105371559, NT5M, ULK2, CCDC144CP, ENSG00000248121,
ENSG00000290395, RAB11FIP4, ACACA, MLLT6, CISD3, PCGF2, CWC25, MIR4727, PNMT, SMARCE1, AC073508.3, KAT2A, COASY, VPS25, ETV4, LOC124904009, GPATCH8, ENSG00000262879, MIR6165, ITGA3, PICART1, ENSG00000286732, MRPS23, ENSG00000264914, ENSG00000279069,
RAD51C, TEX14, IGBP1C, AXIN2, AC005332.4, PRKAR1A, SOX9-AS1, RNA5SP448, MRPS7, GGA3, ZACN, RNF157, AANAT, UBE2O, SNORD1B, CBX4, CCDC40, ENSG00000289764, ENSG00000266575, AP000864.1, IMPACT, ZSCAN30, ZNF271P, AC011815.1, TPGS2,
KIAA1328, SETBP1, WDR7, ZNF236-DT, TXNL4A, ABCA7, ENSG00000288704, AC005330.1, REEP6, PCSK4, AC012615.5, AC092068.2, ZNF77, HMG20B, YJU2, ENSG00000280247, PLIN3, SH2D3A, RAB11B, RAB11B-AS1, ZNF833P, ZNF20, MAST1, IER2, EEF1DP1,
PRKACA, ADGRL1-AS1, DDX39A, ADGRE2, TPM4, IFI30, ENSG00000280121, ZNF708, ZNF43, LINC01224, CEP89, FAAP24, RBM42, KMT2B, NFKBID, ZNF540, ZNF571, LGALS4, TIMM50, DYRK1B, PLD3, RPS19, ZNF221, ZNF284, ZNF296,
EML2-AS1, DHX34, ENSG00000288827, C19orf73, ALDH16A1, PTOV1, PTOV1-AS1, TBC1D17, ZNF320, ENSG00000251431, AC020922.4, KMT5C, ZNF547, TRAPPC2B, ENSG00000268133, ZNF776, ZNF606, ZNF606-AS1, ZNF544, ENSG00000283515, RNF225, ENSG00000267858, RSAD2, ITGB1BP1, LOC105373422,
ATP6V1C2, NBAS, EFR3B, ASXL2, STRN, AC093732.1, ENSG00000273269, PSME4, CCDC85A, FAM161A, ENSG00000289247, LGALSL, RN7SL341P, LINC02576, MEIS1, ZNF638, AC073046.1, AC073263.2, C2orf81, GAPDHP57, GCFC2, AC005034.6, NCAPH, NEURL3, LOC105373496,
CNNM3, TGFBRAP1, CCDC93, ENSG00000279227, TEKT4P3, SPOPL, ENSG00000228043, RBM43, ACVR1, UPP2, BAZ2B-AS1, AC092153.1, PSMD14-DT, AC009495.3, CHN1, HIBCH, NAB1, NABP1, ENSG00000233766, KCTD18, SGO2, PPIL3, FZD7, FAM117B, NBEAL1,
CYP20A1, ENSG00000289294, RAPH1, CREB1, ENSG00000223725, RPE, ENSG00000289002, BARD1, SNHG31, LINC02862, ENSG00000233143, CYP27A1, LOC124906119, GLB1L, DNPEP-AS1, FARSB, AGFG1, MIR5703, ENSG00000289955, PCED1A, VPS16, ENSG00000289183, SPEF1, BTBD3, SEC23B,
DTD1, NKX2-2, ENSG00000289590, BCL2L1, SAMHD1, MAFB, MATN4, ZSWIM1, PCIF1, ENSG00000234967, LINC00494, MIR3195, SLCO4A1, C21orf91, APP-DT, ADAMTS1, LINC00189, IFNGR2, CLDN14-AS1, ENSG00000289221, AP001432.1, BACE2, PRDM15, IL17RA, AC004471.1,
CLDN5, LZTR1, AC002470.1, MAPK1, LOC124900476, Z93930.3, NIPSNAP1, SELENOM, YWHAH, HMOX1, ENSG00000288777, EIF3D, IL2RB, LOC100506271, DMC1, MIR378I, SERHL, ENSG00000288754, SBF1, ATG7, TIMP4, LINC00620, RFTN1, UBE2E2-DT, KLHL25P1,
DYNC1LI1, AC123023.1, WDR48, EXOSC7, KIF9, KLHL18, SPMIP3P1, SMARCC1, CCDC51, TMA7, ENSG00000164053, AC134772.1, QARS1, SELENOK, ENSG00000289063, TASOR, MAGI1-IT1, ARL6IP5, GPR27, ENSG00000285708, AC091212.1, TMEM45A, ADGRG7, CBLB, ENSG00000288848,
LINC01990, HACD2, ZXDC, MGLL, TMCC1-DT, PIK3R4, FAIM, TRPC1, PLSCR1, COMMD2, ENSG00000244265, AC117394.2, ARHGEF26, LOC100287290, IFT80, KPNA4, KRT8P12, ENSG00000260572, EIF5A2, AC061708.1, DVL3, ALG3, EEF1AKMT4, EEF1AKMT4-ECE2, FAM131A,
MAGEF1, LOC107986163, SENP2, BCL6-AS1, FGF12, FAM43A, BDH1, LRCH3, AC135893.1, ENSG00000248840, MRFAP1L1, GPR78, BOD1L1, MIR5091, ZBED11, ENSG00000288606, LGI2, LINC02265, CHIC2, ENSG00000272969, RNU6-197P, HOPX, TMPRSS11F, ALB, CDKL2,
MIR5705, PYURF, PIGY, PIGY-DT, SMARCAD1, SMARCAD1-DT, ENSG00000289532, LAMTOR3, LINC01217, ENSG00000250740, ANK2, SNORA24, FHIP1A, MIR4453HG, TLR2, ENSG00000250398, DDX60, AADAT, AGA, AC084871.1, SNX25, CCDC110, MARCHF6, MARCHF6-DT, CTNND2,
ZNF622, ENSG00000289112, C5orf22, DROSHA, ENSG00000250886, PRKAA1, ENSG00000288911, ENSG00000261604, MIER3, AC010280.1, ENSG00000285804, MAP1B, ENSG00000289639, GCNT4, WDR41, LHFPL2, ARSB, SERINC5, ENSG00000288741, AC008840.1, ENSG00000289912, NREP, APC, SEMA6A, RNU6-752P,
SLC27A6, ISOC1, RNA5SP192, RPS10P11, DDX46, C5orf24, HNRNPA0, FAM13B, ENSG00000246323, KDM3B, LOC124900193, AC011352.3, SLC36A1, GALNT10, AC134043.2, UBLCP1, ENSG00000288764, HMMR, NUDCD2, RARS1, AC008443.4, PSMG4, AL138831.2, ENSG00000288904, ENSG00000220446,
AL031123.2, TXNDC5, AL138885.2, AL138885.3, ENSG00000237786, CD83, ENSG00000229931, TPMT, H2BC8, H2AC8, LINC00240, H2AC11, H4C12, LINC02569, ENSG00000229836, HSPA1A, HSPA1L, SKIC2, NELFE, WHR1, DXO, GPSM3, TAP1, HCG25, C6orf132,
ABCC10, MRPS18A, CD2AP, ENSG00000270761, ADGRF4, CILK1, SACK1B, LINC00472, MTO1, LINC01526, DOP1A, CYB5R4, POU3F2, MTRES1, CDC40, TRAF3IP2, TSPYL1, KIAA0408, PTPRK, ENSG00000289190, TBPL1, MTFR2, HECA, SASH1, TCP1,
LOC112267969, DNAAF5, COX19, WIPI2, ENSG00000188365, AC093620.1, TNRC18, FBXL18, RNF216, CYTH3, ENSG00000244167, AC006482.1, POLR1F, SNHG26, KLHL7, ENSG00000230658, HOXA5, ENSG00000224322, AC005013.1, FKBP14, ENSG00000188185, ENSG00000290065, C7orf25, BLVRA, DBNL,
ENSG00000288746, AC004854.2, CCM2, IGFBP3, ENSG00000291153, PMS2P4, RCC1L, POR, MIR4651, PCLO, ADAM22, STEAP2, STEAP2-AS1, CFAP69, ENSG00000289836, CDK6-AS1, BET1, BAIAP2L1, TRIM4, STAG3, GPC2, AC092849.2, GNB2, TRIP6, ENSG00000242154,
PUS7, ATXN7L1, AC004492.1, DLD, NRCAM, ENSG00000279086, ZNF800, ENSG00000228700, CALU, FLNC-AS1, TRIM24, HIPK2, TBXAS1, NDUFB10P2, PDIA4, ZNF425, RN7SL521P, AC026950.2, ERI1, CTSB, ASAH1, ENSG00000279302, RNU6-1276P, HMBOX1, ERLIN2,
LOC102723701, ADAM9, TM2D2, IKBKB, IKBKB-DT, VDAC3, ENSG00000289275, ATP6V1H, PLAG1, GGH, ENSG00000285655, JPH1, RBIS, MIR378D2HG, VIRMA, VIRMA-DT, LAPTM4B, VPS13B, VPS13B-DT, ENSG00000202360, RIMS2, LINC01609, ZNF572, ENSG00000289906, TRAPPC9,
DENND3, LY6K, ENSG00000250115, GLI4, MINCR, C8orf82, DMAC1, RN7SL22P, GRHPR, NMRK1, AL355607.1, AUH, AL583839.1, AL133477.2, PRXL2C, ZNF782, TEX10, NIPSNAP3A, KIAA1958, ENSG00000230185, RNF183, MIR181A2HG, SCAI, LMX1B, ST6GALNAC4,
CRAT, GPR107, ENSG00000289000, SLC2A6, AJM1, NPDC1, TMEM203, NDOR1, HCCS, HCCS-DT, CLTRN, ENSG00000285602, CA5BP1, RAI2, ENSG00000231011, SAT1, SAT1-DT, LOC127933115, AL121578.3, DDX3X, ZNF674, ZNF674-AS1, SLC38A5, PCSK1N, TIMM17B,
RIBC1, AL158141.1, SLC25A53, IRS4, TMEM164, RNA5SP512, SLC25A5-AS1, MMGT1, HTATSF1, EOLA1-DT, RAB39B, PERM1, TMEM240, WRAP73, NPHP4, RPL22, DNAJC11, EIF2S3P1, TARDBP, DISP3, ZBTB17, SDHB, AL590644.1, ARHGEF10L, ENSG00000226396,
TMCO4, PLA2G2A, MUL1, EPHB2, GALE, C1orf232, HMGN2, SFN, FAM76A, AL020997.5, ENSG00000229388, FABP3, HDAC1, MNMIP1, SF3A3, HEYL, ENSG00000288955, SLC2A1-DT, AC099795.1, ENSG00000288772, RAB3B, BTF3L4, LOC100652967, TMEM61, LOC105378736,
ROR1, AL513166.1, RABGGTB, ADGRL2, ENSG00000233008, ENSG00000271576, CTBS, ENSG00000284882, DDAH1, GBP2, ENSG00000228175, SLC44A3-AS1, RWDD3, RWDD3-DT, PTBP2, VAV3-AS1, WDR47, GSTM3, RNU6-151P, ATP1A1-AS1, AL359915.1, LINC01780, GPHRA, NBPF25P, HJV,
GOLPH3L, PSMD4, CGN, IVL, S100A6, S100A1, RPS27, FLAD1, THBS3, GLMP, CD1D, DCAF8-DT, F11R, USF1, ENSG00000289121, PPOX, ENSG00000290115, HSPA6, GORAB, RASAL2, ABL2, C1orf53, PHLDA3, RNPEP, UBE2T,
ENSG00000234775, ATP2B4, TMCC2, UTP25, LINC00467, ENSG00000287033, CENPF, LOC124904522, WDR26, ENSG00000286719, LBR, ENSG00000279306, TAF5L, PGBD5, LOC124904544, C1orf198, ENSG00000223393, SPRTN, EXOC8, ERO1B, RNU5F-8P, EXO1, ENSG00000288723, BX323046.1, ZNF670-ZNF695,
ZNF670, NLRP3, PITRM1, UPF2, SEC61A2, UCMA, SKIDA1, PIP4K2A, ABI1, LOC124902403, KIF5B, ENSG00000230555, ZNF239, WASHC2C, ENSG00000290460, ENSG00000289636, ENSG00000254929, FRMPD2, TMEM273, SLC16A9, AL592430.2, DNAJC12, HNRNPH3, RUFY2, TET1,
ENSG00000288559, PPP3CB, POLR3DP1, ZNF503, ENSG00000272692, ZMIZ1, ZCCHC24, MINPP1, ENSG00000286445, FAS, PPP1R3C, SORBS1, AL355490.2, AVPI1, ENSG00000236818, ERLIN1, SEMA4G, TRIM8, SFXN2, PDCD11, ATP5MK, NEURL1-AS1, ITPRIP, SMC3, LOC107984270,
FAM204A, LINC03036, ENSG00000271343, PRDX3, PSTK, AL357127.1, PAOX, CHID1, IRAG1, INSC, PLEKHA7, PIK3C2A, SPTY2D1, LGR4-AS1, ARL14EP, ARL14EP-DT, TCP11L1, ENSG00000254708, CD44, CD44-DT, PEX16, ENSG00000289990, PACSIN3, GLYATL2, FAM111A,
AP000640.1, ENSG00000270929, CPSF7, SDHAF2, ENSG00000256591, NXF1, ENSG00000270269, TRPT1, PPP1R14B, PPP1R14B-AS1, ARL2, ARL2-SNX15, SCYL1, ZNRD2, ENSG00000260233, ENSG00000254762, RBM4, UNC93B1, MIR3165, RAB30-DT, ANKRD42, TAF1D, BKGD, ENSG00000284057, CWC15,
CEP57, MTMR2, CASP4, ALKBH8, CUL5, AP003307.1, ATM, TIMM8B, SDHD, ENSG00000255292, TMEM25, TTC36-AS1, RN7SL688P, ENSG00000289553, NECTIN1, ENSG00000254854, SORL1-AS1, AP000926.2, LINC02098, GLB1L3, LOC105369595, FBXL14, TEAD4, TNFRSF1A, RBP5,
LINC00612, A2M-AS1, STYK1, PTPRO, PYROXD1, AC022509.3, ENSG00000257674, ZCRB1, AC121338.1, ENSG00000269514, ENSG00000258120, EIF4B, ATF7, ATF7-NPFF, ENSG00000274817, ENSG00000277129, MUCL1, ESYT1, AC034102.6, GLS2, AGAP2-AS1, MIRLET7I, LINC01465, FRS2, AC025257.1,
ENSG00000257912, CEP290, NUDT4, ENSG00000257252, AMDHD1, CCDC38, NEDD1, TCHP, PHETA1, LINC02356, PLBD2, RPLP0, ENSG00000280381, LOC105370047, CHFR, ENSG00000236617, PSPC1, ZMYM5, AL355001.2, ZMYM2, ENSG00000236953, CPAP, AL160035.1, PAN3, POMP,
ENSG00000289569, AL138708.1, ENSG00000226968, AL627232.1, UFM1, LINC00571, LHFPL6, CBY2, AL157369.1, RCBTB2, PHF11, EBPL, ENSG00000275559, RNASEH2B, ENSG00000233672, FAM124A, INTS6-AS1, BORA, MZT1, KLF5, UCHL3, ENSG00000261553, IPO5, STK24, ENSG00000280734,
NDRG2, PSMB5, ENSG00000258887, NOVA1-DT, NUBPL, ENSG00000257155, SRP54, ENSG00000258704, AL133304.1, PAX9, ENSG00000270713, DORIP1, ENSG00000258633, AL139099.1, CDKL1, AL359397.1, RNU6-301P, ERO1A, AL355076.2, ACTN1-DT, TTC9, AC004828.2, ENSG00000133961, ACOT2, DNAL1,
ALDH6A1, LIN52, FCF1, AREL1, NEK9, AL049780.2, FLVCR2, TGFB3, ESRRB, AL512791.1, AL135818.3, GOLGA5, BTBD7, AL160313.1, RCOR1, CDC42BPB, ENSG00000289207, LINC02280, CLBA1, IGHE, IGHA1, APBA2, EMC7, PGBD4, NOP10,
SPRED1, ENSG00000259521, OIP5-AS1, GANC, ELL3, COPS2, ENSG00000259467, TRPM7, LOC128092252, AC090971.5, NEDD4, MNS1, ENSG00000259459, HERC1, PLEKHO2, ENSG00000249240, ANKDD1A, HACD3, MAP2K5, RNU6-1, PIAS1, ANP32A, AC027088.2, GLCE, NEO1,
LOC124903523, CCDC33, AC090826.2, ENSG00000259562, CHRNA5, TMED3, ZFAND6, FAH, ENSG00000277782, ENSG00000278013, BTBD1, MIR4515, FANCI, MESP1, FURIN, SLCO3A1, CHD2, MIR3175, ENSG00000259341, ALDH1A3, SELENOS, METTL26, ENSG00000228201, STUB1-DT, LMF1,
IFT140, CEMP1, CORO7-PAM16, CORO7, ENSG00000260338, NUBP1, ENSG00000289073, NPIPB2, ITPRIPL2, ENSG00000261427, ENSG00000262587, LCMT1P1, RNY1P10, ENSG00000290680, AC009133.4, SEPHS2, ENSG00000260678, ZNF843, TGFB1I1, ZNF267, RNA5SP410, LONP2, AC025810.1, LINC02128, AC018553.2,
AC007491.1, ENSG00000245694, ENSG00000205361, ENSG00000291095, PLLP, KATNB1, AC092118.2, DPEP2, SLC7A6OS, PRMT7, ENSG00000259900, CYB5B, ZFHX3-AS1, ENSG00000291051, ENSG00000259992, C16orf46, ENSG00000245059, PKD1L2, ENSG00000279841, ADAD2-AS1, COTL1, RNU1-103P, AC092723.3, ZCCHC14-DT, KLHDC4,
AC134312.2, DPEP1, CHMP1A, SPATA33, ABR, AC006435.1, CAMTA2, C1QBP, ENSG00000215067, AC129492.2, SNORD118, PFAS, NCOR1, CENPV, SACK1G, AC115989.1, AC015726.2, PIGS, GOSR1, ENSG00000290928, CRLF3, ENSG00000289211, AC006449.2, LOC100287808, CASC3,
ENSG00000264488, STAT5B, RPL27, RND2, ATXN7L3, KIF18B, ENSG00000267334, ENSG00000233483, MAP3K14, GOSR2, ENSG00000261886, ENSG00000262633, NXPH3, LUC7L3, PPM1E, ENSG00000274378, APPBP2, ENSG00000259349, LINC02875, NOL11, C17orf58, VCF1, MTNAP1, CD300LD-AS1, NHERF1,
ENSG00000266036, MRPL38, EXOC7, SPHK1, SNORD1A, MGAT5B, SEPTIN9-DT, RBFOX3, RNF213, SLC38A10, DCXR-DT, ENSG00000287737, LINC01970, LPIN2, AP005137.2, ZNF519, LONRF2P1, ANKRD29, AC021549.1, FHOD3, EPG5, HAUS1, PIAS2, DYM, NARS1,
ATP8B1-AS1, LMAN1, CYB5A, MED16, RNU6-9, ENSG00000279753, DAZAP1, DOT1L, ZNF555, ZNF57, SIRT6, ANKRD24, DUS3L, NRTN, QTRT1, AC024575.1, ZNF440, WDR83OS, ENSG00000269590, AC018761.2, SYCE2, NFIX, ASF1B, PTGER1, NWD1,
AC010319.3, CCDC124, LINC01858, ENSG00000283403, LOC100420587, LINC00906, PLEKHF1, ZNF792, ZNF527, ZNF607, ENSG00000267552, SIPA1L3, WDR87, FBXO17, PAK4, ENSG00000288919, SUPT5H, C19orf47, AXL, CCDC97, LOC105372401, EXOSC5, BCKDHA, ZNF576, SRRM5,
ZNF222, ENSG00000267022, ENSG00000267144, TRAPPC6A, BLOC1S3, MARK4, EML2, ENSG00000267395, CCDC61, HIF3A, SPHK2, RPL18, PNKP, ZNF614, ZNF616, ZNF816, ZNF816-ZNF321P, ZNF761, MBOAT7, ENSG00000224579, RPL28, NAT14, ZNF865, AC006116.9, ZNF542P,
ZNF582, ZNF582-DT, ZNF17, ZSCAN18, LOC124904784, FAM110C, AC017076.1, ENSG00000290023, CPSF3, CIMIP5, MYCNOS, RNU6-1215P, CENPA, OST4, KRTCAP3, ENSG00000230118, ENSG00000228262, HNRNPLL, SOS1, AC013480.1, LINC01833, ENSG00000274547, ENSG00000271894, ENSG00000223935, ACTR2,
ENSG00000273763, VTRNA2-2P, ARHGAP25, SNRNP27, TTC31, CCDC142, USP39, KDM3A, ANKRD36BP2, ENSG00000231331, ENSG00000289135, ANKRD36, ACTR1B, CRACDL, TXNDC9, SEPTIN10, SOWAHC, MTLN, BUB1, LOC105373554, MERTK, AC104653.2, DDX18, CFAP221, TMEM185B,
NIFK, IWS1, RIF1, PSMD14, AC062022.2, PHOSPHO2, CFAP210, ERICH2, ENSG00000234350, GORASP2, METAP1D, AC010894.3, AGPS, PDE11A, CWC22, MIR4437, ENSG00000289389, DUSP19, ANKAR, NIF3L1, TMEM237, AC007279.2, ICA1L, CARF, WDR12,
AC006994.2, ENSG00000290093, STK16, MOGAT1, ITM2C, PSMD1, PDE6D, COPS7B, NGEF, COPS8, COPS8-DT, NDUFA10, ATG4B, PSMF1, AL110114.1, SLC4A11, ENSG00000182621, AL354824.1, SNAP25, JAG1, ESF1, NDUFAF5, PET117, NAA20, MCTS2,
ITCH, ENSG00000289720, GDF5, CEP250, SPAG4, NORAD, CTNNBL1, RALGAPB, ACTR5, FITM2, ENSG00000226243, LINC01260, ELMO2, CSE1L, CSE1L-DT, RIPOR3, ATP9A, ENSG00000291067, NELFCD, ENSG00000285091, LOC105372725, PPDPF, ENSG00000290226, PRPF6, CLDN8,
SOD1, CFAP298, CFAP298-TCP10L, ENSG00000279690, AF129408.1, ENSG00000232608, MIR3197, HSF2BP, RRP1B, TSPEAR, COL18A1, ENSG00000288885, PCNT, HIRA, MRPL40, SEPTIN5, IGLVV-66, IGLV3-21, LRP5L, TPST2, LIMK2, PATZ1, YWHAH-AS1, PVALB, Z82185.1,
PDXP, RPL3, ADSL, ENSG00000284431, SLC25A17, RBX1, SMDT1, NUP50-DT, SIRAL2, CDPF1, ENSG00000289858, TRMU, VHL, SEC13, XPC, LSM3, BTD, SATB1, RARB, AC099535.2, CMC1, RBMS3, CRTAP, STAC, ZNF619,
TCAIM, AC104187.1, MAP4, GMPPB, MANF, ENSG00000288988, PPP2R5CP, TKT, IL17RD, ARF4, ENSG00000272146, PXK, SNTN, DCBLD2, RMP64, NEPRO-AS1, SPICE1, ENSG00000285943, ATP6V1A, B4GALT4, TMEM39A, POGLUT1, CASR, KPNA1, ENSG00000250174,
PCCB, MRAS, TM4SF1-AS1, TSC22D2, AC068985.1, KCNAB1-AS2, MLF1, MLF1-DT, IL12A-AS1, C3orf80, PDCD10, SERPINI1, TERC, Telomerase-vert, LINC02015, SOX2, EIF4A2, AC112907.3, LPP-AS2, ATP13A4, ENSG00000229155, ENSG00000232874, HES1, ATP13A3, ENSG00000233058,
ENSG00000260261, PIGX, CEP19, PAK2, MELTF-AS1, LMLN, FAM53A, NELFA, NICOL1, SLC75A1, RNA5SP152, SLC2A9, FBXL5, ZEB2P1, ENSG00000289201, SLC34A2, SLC30A9, GUF1, LNX1, YTHDC1, ENSG00000249686, GRSF1, ANKRD17, SCARB2, CCNI,
ENSG00000289496, NUDT9, RAP1GDS1, ENSG00000214559, H2AZ1, ENSG00000245322, ENSG00000246560, CAMK2D, SNHG8, RN7SL311P, RAB33B, RAB33B-AS1, LRBA, FHIP1A-DT, MIR4453, MND1, GASK1B-AS1, FNIP2, AC079768.4, FBXO8, CEP44, CASP3, PRIMPOL, SLC25A4, CLPTM1L,
ENSG00000286388, ENSG00000271119, ENSG00000291055, RN7SKP73, ENSG00000248668, ENSG00000289152, ENSG00000287434, KIF2A, ENSG00000288643, PPWD1, CENPK, NLN, SGTB, OCLN, BDP1, BTF3, ENSG00000272525, ANKDD1B, MSH3, DHFR, CCNH, ENSG00000285190, ENSG00000250156, MEF2C, LYSMD3,
ST8SIA4, SLCO4C1, ENSG00000271849, SNX2, SHROOM1, HSPA4, ENSG00000279691, AC113410.4, CAMLG, SRA1, NDFIP1, SPRY4, ABLIM3, RNU6-588P, SLC26A2, HMGXB3, TIGD6, MYOZ3, GABRG2, SLIT3, FAF2, DBN1, ZNF879, FOXQ1, SERPINB1,
AL136309.4, RANBP9, FAM8A1, ENSG00000286885, ENSG00000225832, AL512380.2, GMNN, H1-4, H4C5, H2BC11, H2BC15, H2AC15, ZSCAN9, LINC00533, ENSG00000224157, ENSG00000230521, VARS2, RPL15P4, PRRC2A, ENSG00000289375, PSMB9, VPS52, RPS18, RGL2, TAPBP,
CMTR1, NFYA, ENSG00000124593, LRRC73, ENSG00000271857, CLIC5, B3GAT2, PHIP, LCA5, AL391840.3, BCKDHB, MDN1, BACH2, CRYBG1, RTN4IP1, QRSL1, CD24, CALHM6, FAM162B, NUS1, ENSG00000289372, ASF1A, BCLAF1, REPS1, ENSG00000234147,
VTA1, ENSG00000231120, RAET1L, PLEKHG1, RMND1, ENSG00000205625, MIR4466, TMEM181, DYNLT1, Z94721.1, ENSG00000272980, Z94721.3, MIR4644, PRKAR1B, BRAT1, SDK1, FSCN1, AC004895.1, PHF14, LOC107986768, IL6, FAM221A, AC006026.3, HOTAIRM1, CREB5,
SCRN1, ENSG00000237004, ENSG00000231916, AMPH, INHBA, POLD2, TMED4, AC004938.2, ENSG00000226999, ENSG00000227910, ZNF107, TPST1, ENSG00000273341, RUNDC3B, ENSG00000105793, ENSG00000280440, AC002456.1, COL1A2, LMTK2, TRRAP, ZKSCAN5, PMS2P1, ENSG00000272752, ENSG00000290682, PPP1R35,
AGFG2, MIR6875, AZGP1P2, ORAI2, ENSG00000270249, ENSG00000235354, LAMB1, ENSG00000004866, ST7-OT4, ST7-AS1, ENSG00000273596, ENSG00000288635, ENSG00000287829, ING3, GPR37, STRIP2, SVOPL, LOC155060, LOC728743, RHEB, GALNT11, HTR5A, AC099552.3, UBE3C, ENSG00000289418,
AGPAT5, ENSG00000249898, ENSG00000245281, LPL, NKX3-1, PBK, LOC100130612, ZNF395, EXTL3, UBXN8, PPP2CB, LETM2, FNTA, ENSG00000253330, LINC02984, C8orf44-SGK3, AC021321.2, KCNB2, STAU2, AC103952.1, PAG1, ENSG00000254380, ENSG00000268080, TMEM67, FZD6,
LOC105369147, FBXO32, ENSG00000289316, ENSG00000255050, ENSG00000254973, ENSG00000232946, PTPRD-DT, DCAF12, LOC101926948, NPR2, CLTA, GNE, TOMM5, ENSG00000256966, SHB, ENSG00000204860, LINC01410, RNA5SP283, AL512625.3, ENSG00000184523, AL512625.2, ENSG00000228522, SMC5, ENSG00000268364, LOC101927234,
TUT7, SEMA4D, MIR4290HG, ENSG00000229694, FGD3, MIR23B, MIR3074, MIR27B, MIR24-1, ENSG00000158169, PTCH1, TGFBR1, SEC61B, ALG2, ENSG00000231697, PLPPR1, FSD1L, ZNF462, FKBP15, SLC31A1, TRAF1, RC3H2, ENSG00000229582, PBX3, LMX1B-DT,
TTC16, ZDHHC12, ENSG00000223478, MIGA2, FNBP1, ENSG00000289226, PRRC2B, POMT1, SURF6, BRD3OS, PMPCA, ENTR1, ENSG00000198454, BX255925.4, FAM9B, OFD1, TRAPPC2, PIGA, ACE2-DT, ENSG00000289570, TSR2, FGD1, SNX12, JPX, ENSG00000274430,
ENSG00000276784, RPL18AP14, NRK, MID2, RPL39, LOC107985694, FIRRE, MOSPD1, PLEKHN1, PUSL1, DVL1, NADK, GNB1-DT, PRXL2B, UBE4B, AL354956.1, SRM, CTRC, LINC01654, CAPZB, CAMK2N1, PINK1, MIR6084, ENSG00000289014, ELOA-AS1,
LYPLA2, TMEM50A, AUNIP, AL033528.2, CEP85, UBXN11, RCC1, LAPTM5, MARCKSL1, ZSCAN20, CLSPN, ENSG00000230955, NDUFS5, SMAP2, ENSG00000236200, ATPAF1, STIL, RNF11, RNU6-1281P, KTI12, AL445685.1, ENSG00000285839, MRPL37, CYB5R5, LINC01767,
HSD52, FOXD3, FOXD3-AS1, ENSG00000288804, DEPDC1, ZZZ3, SSX2IP, GTF2B, BTBD8, FNBP1L, F3, ENSG00000288736, CNN3, TLCD4, SNX7, ENSG00000230287, RTCA, ENSG00000224616, ENSG00000226822, ELAPOR1, CFAP276, SARS1, WNT2B, TSPAN2, CD101-AS1,
WDR3, GDAP2, ENSG00000233586, AC246785.3, NBPF20, ENSG00000290578, RN7SL600P, AL590133.1, RFX5, RFX5-AS1, S100A12, S100A7, AL358472.3, PSMD8P1, UBE2Q1, KRTCAP2, CLK2, ENSG00000227295, PEA15, DCAF8, AL356441.1, ALDH9A1, ENSG00000215838, ENSG00000203307, MAEL,
CREG1, MPZL1, ENSG00000285622, ENSG00000289466, KIFAP3, DNM3, KIAA0040, AL137796.1, AXDND1, OVAAL, ENSG00000233537, RNASEL, ZBTB41, ENSG00000290127, KIF14, IGFN1, KDM5B, SOX13, RHEX, C4BPB, ENSG00000203709, MIR205HG, HHAT, PACC1, AC092803.4,
SMYD2, KCNK2, TAF1A, TAF1A-AS1, RN7SKP49, AC099066.1, COQ8A, URB2, NTPCR, TOMM20, AL359259.1, KIF26B, TFB2M, CNST, PGBD2, CALML3, ENSG00000205488, AL732437.1, CAMK1D, OPTN, CDNF, HSPA14, MSANTD7, ENSG00000272853, PTER,
PLXDC2, LOC124902388, MIR4675, MIR1915HG, BMI1, LINC00836, SVIL, CCDC7, ENSG00000286409, AL353600.2, ENSG00000226386, ZNF37BP, RASSF4, TMEM72-AS1, AL353801.3, SGMS1, ASAH2B, AL589794.2, MBL2, REEP3, MACROH2A2, CFAP70, CHCHD1, ENSG00000288823, PLAU,
VCL, LRMDA, AC010997.2, RN7SL284P, POLR3A, AL583852.1, AL157893.2, HECTD2, PLCE1, SLC68A1, ENSG00000166272, TAF5, CALHM3, SH3PXD2A-AS1, SLK, MIR4482, SMNDC1, HSPA12A, AL451069.2, AC069287.3, TALDO1, AP006621.2, DUSP8, KRTAP5-AS1, IGF2,
AC090587.2, IPO7, ENSG00000254554, TEAD1, BDNF, ENSG00000273908, ENSG00000277119, NUP160, ENSG00000290412, TMEM216, COX8A, ENSG00000256100, CATSPERZ, CCDC88B, VPS51, ENSG00000278952, FRMD8, ENSG00000278050, BRMS1, CCS, CCDC87, PC, AIP, MIR7113, LRP5,
LAMTOR1, INPPL1, PLEKHB1, UVRAG, AP003119.3, AQP11, ALG8, KCTD21-AS1, GAB2, NARS2, ANKRD42-DT, FZD4, FZD4-DT, AMOTL1, CEP126, TMEM123-DT, SLN, NPAT, MIR34BHG, DIXDC1, PTS, DRD2, ZBTB16, AP003174.1, CEP164,
AP000892.1, ARCN1, TREH, CBL, POU2F3-AS1, MIR100HG, JHY, ENSG00000288907, RPUSD4, SIRAL1, ETS1, MIR6090, ZNF123P, ST14, VPS26B, NCAPD3, KDM5A, LINC00940, IFFO1, EMG1, PHB2, ENSG00000290146, PEX5, NANOGNB, ENSG00000279865,
RNU6-275P, RIMKLB, DDX55P1, CREBL2, CDKN1B, DDX47, ATF7IP, ENSG00000244573, WBP11, C12orf60, MGP, STRAP, AC008250.1, AC019209.2, ENSG00000255968, INTS13, FGFR1OP2, TMTC1, BICD1, LRRK2, LINC01779, MTND1P24, MTND2P17, PUS7L, IRAK4,
TMEM106C, ENSG00000279840, SENP1, CERS5, FAM186A, ENSG00000257649, KRT78, MAP3K12, HNRNPA1, RDH5, AC025162.2, RPS26, AC034102.3, ENSG00000285528, SNORD59A, ENSG00000278400, R3HDM2-DT, MSRB3, HELB, DYRK2, ENSG00000256917, CCT2, MIR3913-1, MIR3913-2, ENSG00000258048,
TMTC3, METAP2, ELK3, ENSG00000258033, LINC02401, CHST11, ENSG00000279176, CKAP4, RFX4, TMEM263, ABTB3, ENSG00000289311, VPS29, RAD9B, ENSG00000278993, TCTN1, RNA5SP373, RPL6, LINC00934, PXN-AS1, UNC119B, SPPL3, HCAR1, HIP1R, VPS37B,
DDX55, ENSG00000178882, ENSG00000278973, ENSG00000280444, AC073578.5, ZDHHC20, SHISA2, SLC46A3, ENSG00000225039, N4BP2L1, NAA16, AL138963.4, ZC3H13, CPB2-AS1, LRCH1, MED4, AL157813.1, ENSG00000289900, ENSG00000276089, INTS6, NEK5, COMMD6, ENSG00000224418, LINC03082, CARS2,
METTL3, DAD1, DHRS4, AL161665.2, CFL2, RNU6-886P, GEMIN2, TRIM9, TXNDC16, PSMC6, BMP4, HIF1A-AS3, PPP2R5E, ENSG00000261242, PLEK2, TTC9-DT, ENSG00000275630, AC004828.1, ENSG00000258813, ACOT1, ACOT4, ENSG00000288797, NPC2, ISCA2, SPTLC2
